# GO0032288 myelin assembly

Organism: Rattus norvegicus
Source: miEAA, miRWalk GO mature

microRNAs (2):
- rno-miR-29a-3p
- rno-miR-9a-5p
